microRNA set: GO0005819 spindle
Species: Homo sapiens
Database: miEAA, miRWalk GO mature

microRNAs (158):
hsa-let-7a-5p, hsa-let-7b-5p, hsa-let-7c, hsa-let-7c-5p, hsa-let-7e-5p, hsa-let-7f-5p, hsa-let-7g-5p, hsa-miR-1-3p, hsa-miR-100-5p, hsa-miR-101-3p, hsa-miR-101-5p, hsa-miR-103a-3p, hsa-miR-106a-5p, hsa-miR-106b-3p, hsa-miR-106b-5p, hsa-miR-10a-5p, hsa-miR-10b-5p, hsa-miR-122-5p, hsa-miR-1226-3p, hsa-miR-1229-3p, hsa-miR-124-3p, hsa-miR-125a-5p, hsa-miR-125b-5p, hsa-miR-1260b, hsa-miR-128-3p,
hsa-miR-1296-5p, hsa-miR-1301-3p, hsa-miR-130b-3p, hsa-miR-130b-5p, hsa-miR-132-3p, hsa-miR-135a-5p, hsa-miR-141-3p, hsa-miR-142-3p, hsa-miR-143-3p, hsa-miR-145-5p, hsa-miR-146a-5p, hsa-miR-148a-3p, hsa-miR-149-3p, hsa-miR-149-5p, hsa-miR-151a-3p, hsa-miR-151a-5p, hsa-miR-155-5p, hsa-miR-15b-5p, hsa-miR-16-5p, hsa-miR-17-5p, hsa-miR-181a-5p, hsa-miR-182-5p, hsa-miR-183-5p, hsa-miR-185-5p, hsa-miR-186-5p,
hsa-miR-187-3p, hsa-miR-188-5p, hsa-miR-18a-3p, hsa-miR-18a-5p, hsa-miR-192-5p, hsa-miR-193a-3p, hsa-miR-193b-3p, hsa-miR-196a-5p, hsa-miR-196b-5p, hsa-miR-197-3p, hsa-miR-19b-3p, hsa-miR-200a-3p, hsa-miR-200b-3p, hsa-miR-200c-3p, hsa-miR-203a-3p, hsa-miR-204-5p, hsa-miR-20a-5p, hsa-miR-21-5p, hsa-miR-210-3p, hsa-miR-212-3p, hsa-miR-214-3p, hsa-miR-215-5p, hsa-miR-221-3p, hsa-miR-222-3p, hsa-miR-23a-3p,
hsa-miR-23b-3p, hsa-miR-24-3p, hsa-miR-25-3p, hsa-miR-25-5p, hsa-miR-26a-5p, hsa-miR-26b-5p, hsa-miR-27a-3p, hsa-miR-296-3p, hsa-miR-29b-3p, hsa-miR-29c-3p, hsa-miR-302a-3p, hsa-miR-302b-3p, hsa-miR-302c-3p, hsa-miR-302d-3p, hsa-miR-30a-5p, hsa-miR-30c-5p, hsa-miR-3131, hsa-miR-3144-3p, hsa-miR-32-5p, hsa-miR-320a-3p, hsa-miR-320b, hsa-miR-324-3p, hsa-miR-324-5p, hsa-miR-326, hsa-miR-331-3p,
hsa-miR-335-5p, hsa-miR-339-5p, hsa-miR-340-5p, hsa-miR-342-3p, hsa-miR-346, hsa-miR-34a-5p, hsa-miR-34b-3p, hsa-miR-34b-5p, hsa-miR-34c-5p, hsa-miR-373-3p, hsa-miR-374a-5p, hsa-miR-375-3p, hsa-miR-376a-3p, hsa-miR-376a-5p, hsa-miR-378a-3p, hsa-miR-421, hsa-miR-423-3p, hsa-miR-423-5p, hsa-miR-424-5p, hsa-miR-425-5p, hsa-miR-429, hsa-miR-4326, hsa-miR-449c-5p, hsa-miR-451a, hsa-miR-454-3p,
hsa-miR-455-3p, hsa-miR-483-3p, hsa-miR-484, hsa-miR-503-5p, hsa-miR-505-3p, hsa-miR-505-5p, hsa-miR-542-3p, hsa-miR-548b-3p, hsa-miR-590-3p, hsa-miR-598-3p, hsa-miR-615-3p, hsa-miR-628-3p, hsa-miR-652-3p, hsa-miR-675-5p, hsa-miR-7-5p, hsa-miR-708-5p, hsa-miR-744-5p, hsa-miR-766-3p, hsa-miR-874-3p, hsa-miR-877-3p, hsa-miR-877-5p, hsa-miR-9-5p, hsa-miR-92a-1-5p, hsa-miR-92a-3p, hsa-miR-92b-3p,
hsa-miR-93-3p, hsa-miR-93-5p, hsa-miR-935, hsa-miR-941, hsa-miR-96-5p, hsa-miR-98-5p, hsa-miR-99a-3p, hsa-miR-99a-5p
